TMPRSS3 (Homo sapiens): relations recorded in MSigDB transcription factor motif sets

TMPRSS3 has its expression controlled by CDC5L; HMGA1; PAX4; POU2F1; RORA.